Organism: Homo sapiens
Source: Enrichr library GTEx Aging Signatures 2021
Set type: genes differentially expressed between older and younger samples
Resource: https://gtexportal.org/

Up-regulated or higher (250):
AADACL2, ABCB5, ACADL, ADCY8, ADGRF2P, ADRA1A, ADRA2C, ALAS2, ALX1, ANKRD20A11P, ANKRD30BL, ANKS1B, ANXA13, ASCL1, BCHE, BEX5, BMP7, BMPR1B-DT, BNIP3P30, C12orf56, C14orf39, C6orf118, CACNA2D3-AS1, CACNG4, CAPSL,
CCDC198, CCDC54, CCL19, CCL28, CCND2-AS1, CDH10, CHI3L1, CHRNA4, CIBAR2, CKM, CLCN1, COL6A4P1, CRYGEP, CST11, CXCL14, CYP4F29P, CYSLTR2, DEUP1, DKK1, DLK1, DMRTA1, DNAH11, DNAI1, DNAI3, DPP6,
DSC1, DYDC2, EMILIN3, EPHA5, EPHA5-AS1, ERICH2, ERICH2-DT, ERICH3, ESRRG, EYA4, FAM225A, FAM225B, FAM81B, FAP, FGF10, FGF10-AS1, FGF20, FIRRE, FLJ16779, FOXD4L1, FOXJ1, FYB2, GABRA2, GABRE, GABRG1,
GALNT13, GDF15, GFAP, GJB1, GRIA3, GRID2, GUSBP3, H2BC7, HBA1, HBA2, HBB, HCRTR2, HHATL, HNF1B, HOXA1, HOXA10, HOXA11, HOXA11-AS, HOXD11, HSPA1B, HSPA6, ICAM5, IFNE, IGF2BP2, IGSF5,
INSYN2B, IRX6, KCNK2, KCNQ5, KIF12, KIF1A, KRT1, KRT2, KRT23, KRT7, KRT7-AS, KY, LCE1C, LGALS17A, LHFPL3, LINC00519, LINC00543, LINC00939, LINC00954, LINC00958, LINC01291, LINC02432, LMO3, LOC100130587, LOC100286946,
LOC101927531, LOC101929268, LOC105371267, LPAR3, LRP1B, LRRC63, LRRIQ1, LYPD6B, MAPK8IP1P1, MCOLN3, MIR137HG, MLXIPL, MMD2, MMP7, MS4A8, MSLN, MTHFD2P1, MUC16, MYBPC1, MYH2, MYL1, MYL2, NDST4, NEFM, NKX3-2,
NPFFR1, OR2J3, OR4A40P, OR4A41P, OR4A46P, OR8T1P, PAGE2, PAGE4, PAMR1, PANTR1, PASD1, PAX2, PCDHA11, PCP4, PCSK1N, PDYN-AS1, PLAC9P1, PLAG1, PLCH1, PLPP4, POU3F3, POU3F4, PRSS16, PRSS33, PRSS57,
PTCHD4, PURPL, RAB6C-AS1, RASGRF1, REN, RGS20, RHOT1P1, RHOXF1P1, RIMS2, RMST, RNF128, RORB, RPL21P18, RPL21P37, RPS14P1, RPS16P4, RPS24P10, RPS3AP36, RPS3AP53, RSPO1, SCGB1D2, SERPINA12, SERTM2, SFRP2, SHISAL1,
SLC10A6, SLC17A1, SLC1A2, SLC1A3, SLC34A2, SLC4A1, SLC5A8, SLC6A15, SLC7A11, SLCO1A2, SLITRK3, SLN, SLPI, SNORD14E, SORCS3, SPATA18, SPOCK2, SPTSSB, SRSF2P1, SST, SSTR3, STMN2, STRA6, TCEAL6, TMEM151A,
TMEM200C, TMPRSS3, TNFSF15, TPTEP1, TRDN, TSPAN19, TTLL2, UGT8, UNC13C, UNC5B-AS1, UPK1B, UPK3B, USH1C, VGLL2, VN1R85P, VSNL1, VSX1, WDR72, WDR86-AS1, WIF1, WNK4, WNT10A, WNT2, ZNF385B, ZNF676

Down-regulated or lower (250):
LINC02303, SULT1B1, FOXR1, TPSAB1, TPTE, SUSD5, REG3G, FUT5, GP2, CR2, NMRK2, TRPC6, INHBB, DCAF8L2, ADAMTS14, UNC5A, KCNS3, DAZL, SALL3, RP1, TKTL1, FRMD1, TLE7, GPR20, FAM167A-AS1,
E2F7, IGF2BP3, CSMD1, CEACAM22P, PRND, ACR, SHISAL2B, TGM4, NALF1, RGS13, MTAPP2, UBTFL6, ADAD1, ACOXL, HABP2, MTDHP3, LOC101928228, ALLC, LINC01356, INSL3, BMP3, HAPLN1, CD300LG, KCNQ1-AS1, REG1A,
GPC3, CLEC14A, CCL20, PABPN1L, MAEL, TNNI3, ASPM, CTRB2, TDRD5, PRR23E, NLRP9, MYO1H, DCDC2C, FIGLA, IHH, F13A1, MCHR1, B3GNT3, LDHAL6A, CT69, KCNIP4-IT1, SCG2, NLRP5, CD1C, REG1B,
RNF17, FAM9C, TRPA1, SLC38A8, CA4, INS, LINC01537, LOC105373100, CREB3L3, GJA5, SCNN1B, FAM110D, TAFA2, CTRB1, GPIHBP1, ACTL8, TCL1A, CLMAT3, ADAMTS15, CDC25C, LINC01391, NLRP4, FOXS1, DLGAP5, MYBL2,
CEACAM21, DCC, HR, SLC6A5, TPSB2, OIT3, ATP10A, FAM124B, CELA3A, CLEC4C, CCL18, PIWIL3, CYP17A1, NCAPH, AGBL1, ZAR1L, LOC105373780, ADAD2, CDH17, NLRP2, CLDN5, CELA3B, OR51E2, ANGPTL4, PHEX,
PAG1, TOP2A, TTK, IL31RA, GUCA1C, LIPF, KRT36, SLCO5A1, CD163, GABBR2, TDH-AS1, HSD3B2, PRSS1, LINC00968, ACTL7B, ADAMTS18, JAKMIP2-AS1, SULT2A1, CCNI2, FAM78A, DPEP1, ELANE, CEACAM5, MRC1, SLC17A8,
SCAT1, CCL14, TBPL2, LRRC38, CDX2, MARVELD3, LINC02188, SLC5A4, OAS2, GBX1, ANPEP, LINC01582, CFD, STAB2, DIAPH3, HJURP, GREM1, KCNG3, OOSP2, TUBB8B, F2RL1, PADI6, CHRNB4, TUBB7P, IGLON5,
BUB1, ESCO2, HDC, MPEG1, MIXL1, FOLR2, SIGLEC1, REC114, MYT1L, LY86-AS1, CLPS, FCN3, MDGA2, ZAR1, XCR1, PRSS2, ENPP2, LIN28A, BARHL2, GTSF1, SENCR, LHX8, NEIL3, NLRP7, MMRN1,
CPA3, CCL23, KRT4, WSCD1, NOBOX, PIANP, MAGEB2, ABCC12, CYP2A7, ZP4, GLI1, LOC654780, LDLRAD4-AS1, SLC15A1, MS4A4A, GIMAP8, ASB5, TUBB8, NPTX2, SHISA2, H1-8, OR51E1, FPR3, LY6H, ZP2,
FEZF2, LINC01483, NLRP13, PNLIPRP1, SKA1, MAGEC1, DPPA3, CLSPN, RERGL, DTL, RELN, KPNA7, APLNR, LINC01511, TRIM50, BRDT, DDX4, GDF3, IL2RA, VRTN, CALML3, TPSD1, RNASE2, TNMD, SEMA3G

Gene list: GTEx Ovary 20-29 vs 60-69
